Organism: Mus musculus (genes given as human orthologs)
Source: Harmonizome dataset Allen Brain Atlas Adult Mouse Brain Tissue Gene Expression Profiles
Set type: tissue
Association: gene-tissue associations by differential expression of gene across tissues
Measurement: gene expression by in situ hybridization

High expression (735):
MMGT1, RP1L1, FAM228A, RNF224, OR7C1, INTS7, SPPL2C, GPR132, SDK1, METTL13, NDUFS6, NEXN, TNFSF15, NDFIP2, SNRPB2, SYT12, CLIC5, CHIT1, WDR4, PRPH2, VMP1, ADD1, GAS2L3, DDX27, SLC24A2,
OTOS, SPIRE1, FLRT1, B3GNT2, ZNF382, SLC37A1, SERINC2, SLC35F3, NOTCH1, FGF17, TXNDC8, RUFY4, LAMB3, GAL3ST4, YPEL3, GTF2H3, CAPN15, CUZD1, SRR, RTN4, SYT8, POLR2F, PDGFA, PGBD1, NETO2,
MRPL37, STRA8, TYROBP, LPIN3, ATP2B2, HS3ST2, TMPRSS11E, PXMP2, SLC36A1, PTPRU, FER1L5, SSMEM1, DOCK3, KLHL30, SNRNP27, PYCR2, QTGAL, BET1L, BATF2, OR51T1, NEK7, PTGS1, DKC1, ZNF668, C11orf97,
ATP1B1, NPTX1, IGSF21, GPATCH1, MYOF, SELENOO, CACNB4, CHSY3, ADCK1, ACOT1, UTP25, ME3, BPIFB2, FBXL17, ZNHIT2, OR1S1, PAWR, RUNX3, MSLN, GRIPAP1, APOA1, TLE4, CADM4, VPS8, ZNF317,
TMEM221, VPS54, TRHDE, CDK6, SLC30A7, MIA2, LRFN2, RELL1, SLC50A1, MEF2B, BANF1, MEX3A, CD3E, MLF2, ARHGAP23, ZCWPW2, ACTN4, ATRIP, XTBD1, PGLYRP3, CYB5A, IGDCC3, IGFBP4, CAB39, CHMP1A,
NECAB3, BMP2K, MAPK8IP1, CRX, RMND5B, MTPAP, HARBI1, GXYLT2, RNF166, MYL4, SERINC4, TTC9B, NAGK, MERTK, CHST4, ATG16L1, MLLT10, DUSP29, GIT1, KLF14, KLK9, ADAMTSL4, KCTD11, CNTD1, PPP1R35,
KRIT1, PDC, TTC7A, HAO2, OOEP, LPCAT4, STUB1, TRPV6, CHRND, PRKAG1, SHPK, CLEC7A, EPB42, CENPH, CD2BP2, IRGQ, PCSK9, ESPNL, P4HA1, IL17RA, SCYL3, RIPK1, GRPR, CIT, SEPTIN7,
BEND7, OIP5, H2AJ, MINDY4, ITGA9, PAOX, CELA2A, MED10, POLL, HAGH, ARHGAP25, SGTB, PDE7B, ENTPD5, RHOBTB2, PXK, GJB4, HEATR5B, CCL21, DIXDC1, ZBTB1, GCM2, ANKRD33B, SERTAD2, TRIM14,
LKAAEAR1, GNG12, PLAUR, MYO9B, DPPA5, POLR2K, ATOH8, NPAT, PAK5, CD28, VCPIP1, CENPB, SAMD7, CLSPN, YEATS4, PRDX4, MEAF6, GASK1B, MED11, SLC25A44, CD79B, IFT46, KCNJ6, GPR21, WDR91,
MESP1, IGFALS, SREBF2, TBR1, CEP55, MFSD11, FYRD1, THAP11, FANCD2, APOM, RIGI, EID2, ZW10, LARP1, CEP250, TANC2, ARC, AFAP1L1, PJA2, SLITRK5, RTF2, ABI2, PPP1R9B, QTMAN, H2BC7,
SLC39A8, MAP3K5, PPP1R9A, CLRN1, CCKBR, KIAA1217, KCNMB3, MNX1, HOXD13, SNX18, PRKCB, POLH, ANTXR1, TTLL4, CYLD, HDAC4, CD47, STIM2, RNF103, PRKAR2B, RDH12, NLRP4, FAT1, PIH1D1, TNNI1,
FAM110D, PPP2R2C, ZNF226, CYB5D2, ST6GAL2, HGF, ORC2, KLF9, TRIQK, PSMD7, AOPEP, OR5A1, CYRIB, KCNJ3, OTOA, ATF7, ZMAT5, SLC35F1, GALNT14, MAD2L1BP, USP42, HGFAC, BCL7C, PHF24, C12orf56,
RPA3, PCP4, SRPK1, PAICS, CLPS, TRAF1, CLCN3, KHDRBS3, TFIP11, CSF3R, JADE2, YTHDC2, ANAPC16, ST6GALNAC6, WDFY2, UPF3B, CCDC125, TMEM263, SCAI, TP53INP1, AP1AR, LCORL, TFDP1, LMBRD2, CCK,
MACROD2, UNC13D, PROKR1, BHLHE23, OR6B1, CD8A, RARB, TMEM256, MGST2, PSPH, PRSS16, BRINP3, CTCF, INSYN1, APCS, CPLX3, FGL1, COX15, B3GALT2, GPR158, GFRA2, SLC1A2, NANOS2, TMEM160, SCIN,
INSIG2, RCCD1, SLC6A14, HACE1, ST14, LRRC56, SOX30, NCALD, RNF168, KCNT2, ZNF367, FRMD8, TBX19, EPHB6, ANKRA2, SPHK2, NFIB, CCDC81, MTPN, TMEM14A, MICAL1, GGN, NAA16, VIPAS39, UTP4,
PDIA5, GRIP2, OSBPL11, AFG1L, LRRC38, IFT140, RAP1GDS1, FCGR1A, SERPINA7, TMEM196, SERPINA6, MVD, TBC1D24, C1orf185, LIPK, ROCK2, ACSM5, DDX3Y, RBSN, ATP5MF-PTCD1, COMMD4, MPST, ZNF366, PABPN1L, PIP4K2C,
C1QTNF9B, FOXRED2, FPGT, ABCD2, PARD6B, ZBTB43, ITGB3, FBXO27, PRICKLE1, CDH9, CACTIN, SLF1, SERTAD1, VPS29, DNASE2B, C12orf71, PRADC1, PRPF19, BAK1, LNX1, PSME4, PRKAA2, TBC1D20, NUDCD3, LRRC57,
TRIM71, KRT80, ITGAX, SATB2, PDS5B, TNPO2, TMEM88, BPI, MMS19, MPV17, FBXL3, MCTP1, SIKE1, CDK5R2, PLEKHG5, ATF6, TLK1, ADA, CCDC198, DAB2IP, KPNA2, SPIB, NCOA3, SLC41A2, BACC1,
GPBP1L1, G2E3, RPS19BP1, RGS11, KCNK2, WDR41, REEP3, IL11RA, ALKBH8, ARHGEF7, TPMT, PUM1, POU2F2, CDC25A, CIPC, ETV5, SBDS, LPCAT3, HOXB2, CXXC5, DIRAS2, RNF223, SPG11, PPFIA3, VPS53,
TMEM132A, SLC10A7, ZRANB3, ZNF236, SMARCC1, NDST1, LIN28B, OPN1SW, PTK2, AMZ2, NPHS2, ULBP1, ANKLE2, DHX16, LOXL4, ANAPC13, CCNG2, PLCL2, TAF9, LCN10, BUD13, NPHP4, PNMA5, ZBED5, MINDY2,
ACOXL, DOK5, FAM78A, ILF2, WNT3A, SPRYD7, HEATR3, TMEM98, ACKR3, ASPG, CFAP276, SLC22A23, CDIPT, LMBRD1, C2orf68, FOXA3, RSPO2, KEL, GRIK3, CCNC, GDF5, OSMR, VTI1A, SH3GL3, SPRY2,
KATNA1, ACOT4, ZNF641, WBP11, HECW2, CWH43, MEF2D, ADAD1, CKB, POLR3A, IQGAP2, CDH18, CTC1, LDHA, NLRC3, TMEM178A, PLEKHA2, VIPR1, RLN1, PDZK1IP1, RNF207, STAP2, MMADHC, LZTR1, LRRK2,
XKR7, RCE1, HOXB4, INPPL1, NGEF, GCNT2, CAPS2, WTAP, RUNX2, PRRT3, NIBAN1, N4BP2L2, TRPM6, GARS1, RNF130, SPOCK1, ADAM17, LRRC69, ANKRD17, ADGRF3, AFG3L2, ACTG2, OR56A3, H1-6, EMC4,
SHB, LYZL1, C10orf53, PPP1R3A, TAF7L, AP1S2, FZD2, PPP3R1, FHL2, NDUFS4, LPAR2, DISC1, SNRPN, FUT1, SDF2L1, PDE8B, IL1R1, NFYA, CWC25, GABPB2, TYSND1, CEP15, RASD2, LGI1, QSOX2,
ATP13A3, CADPS2, TWF2, PIP5K1C, STXBP5, JCAD, RASSF10, NKAP, CTDNEP1, NKAPD1, CRACR2A, OR52D1, TSPAN3, UBQLN3, AGA, LPAR3, CASZ1, ADAM10, TMEM95, TET1, ELL2, NRAP, THBS4, B3GALT1, RALB,
TAX1BP1, ABL1, PGLS, FMO5, DDB2, CNOT7, PPM1L, TMC3, CDK5RAP2, NPC2, HSD17B14, EXOC7, HESX1, TPM3, ZNF395, WDR76, DPM2, MBD3, ADGRA2, UBTF, JAGN1, SNIP1, GZF1, DHX34, STAG3,
YAP1, PHRF1, BRSK1, KDM7A, ERBB3, CCDC8, PHACTR1, NCAPG, INF2, CDK8, ITGA7, TWIST1, PDLIM1, CCNA2, AMIGO1, OR10P1, TMEM54, DSC1, KCNRG, TRIM35, SDK2, OR10A2, MIXL1, GALNT6, MTRES1,
CFAP299, LIPT1, PDE1A, ARHGEF25, SLC10A2, RALBP1, FIMP1, ZNF354C, FER, TAB3, DUSP18, FAM227B, DKKL1, BCORL1, NMT1, JAZF1, MRPL38, LTO1, FGD2, DLGAP3, CTNNA1, ANKH, CSNK1E, SEPTIN6, RNF24,
MMP17, NCBP2, PPID, TDRD6, GPD1, CCDC181, SLC2A9, ZNF335, TGIF2LX, CREB3, CDKL5, DNAH10, KCNMB4, C1QTNF7, C20orf96, TMEM255B, PCDHB12, SYNGR1, LRRC30, PRSS35, RPH3AL, ZNF250, TSC22D2, NFIA, WDR38,
LRRC55, NGF, IER5, RTN1, ADGRA3, EPHA2, FBXO48, IRF5, TRPC4AP, TSPAN5

Low expression (761):
HYLS1, STPG4, SPINK8, C6orf163, ZBTB7B, SASS6, ZNF217, SMAD6, VWA5A, ORAI1, CAPRIN2, FABP12, CDC7, SKIDA1, STYXL2, GUCD1, DPYD, FAM89B, RPUSD4, UPK2, TRIM56, LEO1, GZMK, ZMPSTE24, STAT3,
ARL14, CTRC, EPYC, GSTA3, SPINT2, PPP4C, OR13A1, ZFP82, CRLF2, KCTD4, NKIRAS2, CMTM8, POLK, ABCA12, THUMPD1, PCDHGA6, SAMD4A, TTPA, CHAD, WDR31, TJP3, MAPKAP1, PHF2, TYK2, SNCG,
ACACB, TMEM80, RASIP1, SLC29A4, CAPN9, WNT7B, VPREB3, BCS1L, TMEM61, TRIP4, RPTN, SMPD2, ARRDC1, NAA30, TMEM204, RPS17, CFAP161, TMEM106C, FGFBP3, PCSK4, NICN1, FMO2, TNFSF13B, FIGNL1, HDC,
PRKAG3, LILRB4, RRH, OR4N5, KRCC1, SFT2D2, CD247, CCDC9B, PRPS2, ARPC2, ALDH9A1, ICMT, CAMK2D, C19orf38, G3BP1, TTC4, ATP1B2, VAV1, MAP3K20, TSPAN8, GALE, C2CD4C, JARID2, NID1, TMEM184B,
SNX4, SLC35B2, TAFA4, PTPRC, HEMK1, NDRG2, JUN, USP9X, CABP4, ERLIN1, PDIA6, RBM8A, MFNG, CGNL1, IDO1, OCSTAMP, RTL4, MT-ND3, TOMM40L, ZSCAN29, CES4A, ERICH6B, CSRP2, SMTN, NOTCH2,
IRS2, PNPLA3, TESPA1, ZBP1, SYAP1, KCNN3, CLN6, TMX1, RPS7, TSPAN6, GPX7, LYSMD3, CDH3, RHPN1, CARMIL2, COL4A6, PLXNB2, DNLZ, MICB, ZC2HC1B, TST, SMTNL2, C1QB, ITIH5, CASP16P,
PRODH2, SLC38A4, CGRRF1, CEP41, ZNF750, CRYGD, ATP11C, FBXO36, EMP3, MBOAT1, GPN3, ISYNA1, CTF1, KLK10, APC2, GRHL2, CITED1, DDX55, BET1, ADH7, AHCYL2, TNXB, SMG1, TP63, SLC15A3,
ANKRD22, SLC44A4, STAT1, TIMP3, KPNA4, CD320, TLE6, IQCF5, FCGR2A, GLRX2, VCP, MTM1, PCDHB1, RFX3, TAF9B, RUSF1, C1GALT1, AEBP1, D2HGDH, TNKS2, DPP6, CCKAR, CYB561D2, C17orf58, SLC9A3,
ARL10, UBQLNL, DERA, NAA80, EVA1A, SWSAP1, MC3R, AGMO, SPTSSB, TEX11, CCDC47, PARP10, JUNB, C2orf42, RBM34, ACSM3, SHROOM1, RASA1, ZNF24, CYP2E1, ARHGAP6, MRAP2, MROH7, FHL1, SRP19,
CSK, ZNF558, SPR, LCT, UNC13C, PCBD2, BAIAP3, LRP2, SFRP2, CSF2RA, NIPBL, TEX36, SLC13A3, FCHSD2, SLC22A12, TFPI, GJA1, STYXL1, ARID5B, SPDYA, FAP, MS4A7, C8B, PRND, TIE1,
FAM168B, OCA2, CD200R1, SLC30A10, TIMP2, PIEZO2, SLC11A2, TMEM252, TSN, PROX2, PIGG, BRF2, PNMA8B, CLEC14A, WDR77, TINAGL1, CHIA, PAFAH1B3, ZNF444, TMPRSS12, PROM2, DISP2, REG3G, RABEP2, ST6GALNAC3,
ZNF627, TMX4, RPRD1A, SMIM3, CD1D, TRAP1, LGALS3BP, SBNO2, ILF3, CCNA1, CBR1, FAU, IL13RA1, CACUL1, NIPAL1, MTNAP1, TAS2R41, CDCA8, LCA5L, OR2C1, RAD17, LGR4, NDN, TMEM14C, BICRA,
LEMD2, INO80D, PLA2G7, ENKUR, CDKN2B, LAS1L, GPATCH11, GRK2, COLEC11, SARNP, CARMIL3, REPS1, RAB9B, DPAGT1, CHPT1, C3orf52, SLC9B1, TUBG2, LEFTY1, NPHP3, DPPA4, STON2, WDPCP, RTKN2, ITGB5,
MRPS7, BPIFA3, CYP4F12, ERVFRD-1, C6orf120, ACTRT2, RPS27L, SEC31B, DNAJC5G, IQCF1, SPG7, SAMD14, OR1I1, VIM, C4orf46, FKBP11, LCP2, SLC1A7, FZD8, ARHGEF26, EPHX1, HORMAD1, OAT, EZH1, COL9A1,
IGSF3, RPL3L, PHKA1, SRPRA, ZNF778, POU4F1, TMED4, KLHL34, DIO1, HSPE1, PIGT, TAFA5, ARHGAP36, CSTF2T, CIZ1, CCNB1, SLC22A13, TUBB3, KCNMB2, ALPG, BMPR1B, PRKCSH, CALHM2, MICALL2, CGAS,
KNTC1, TMEM107, SSBP1, NQO2, MLF1, SCRN2, SACK1C, SOX15, VSIG10, INO80C, CHORDC1, LHX4, SLC39A12, FTH1, PRMT6, SBK3, ATP1A2, ANKMY2, APOBEC3B, NHSL1, KPRP, CPNE1, WWTR1, PRRX2, BYSL,
LRRC3C, KCNE2, CD96, DNAJC5B, SETDB2, UPP1, IL27RA, HYCC2, NCF4, DOCK6, EFR3B, RERE, RPL12, HLA-DQA1, SLAIN2, C16orf78, SMIM23, TRPM3, SLAMF9, PLAC1, CDHR2, MTSS1, MFSD2A, SUFU, CAPN13,
PLD2, CHRM5, L3MBTL4, IVD, ZNF276, TMEM35A, TTC21A, INTS4, CBX3, KRT81, SYNE1, MOGAT1, SARDH, KCNE3, ZNF566, KCNE4, CCDC89, FADS2, TIFAB, AQP4, KLHL1, PRSS42P, GSX2, KCTD15, ERMAP,
PTGES3L, VAT1L, PAPPA, HDAC11, DERL2, DPYSL2, CUL4B, PRXL2B, NXNL2, CELA1, AAR2, ARR3, PDGFRL, RRP1B, KCTD21, AGO2, SPTY2D1, SMCO2, SLC35A3, PBDC1, WDR6, CALHM4, CMKLR2, LRP2BP, SPAG1,
MRPS15, SRPRB, CD200, PIP4P1, PPEF1, EXOC3L2, SCP2, REEP5, PGM5, KPNA7, MDK, C8orf74, CLDN12, MRPL13, VPS35L, B4GALNT2, WNT6, RUSC1, CTNNAL1, SLC26A3, KIRREL2, CPED1, PELO, PSPC1, ODF4,
IDUA, SIX6, SLC5A9, EIF2S2, FPGS, TNFRSF12A, S100A5, RING1, SMOC1, KCNB2, SLC1A4, CACNA1C, PLA2G12A, MGMT, SULT1C3, AMPD1, ST18, ODF2L, HTR2C, FAM228B, MARCHF8, LETM2, MCPH1, SPARC, ZPR1,
LYRM4, CARS1, RANBP1, PRPF38B, LONP2, MACROH2A2, MAB21L2, SLC5A2, ZCCHC17, SIX1, GLI2, APOOL, SPEM2, RSPH3, KCNJ16, NRSN1, PPP2R1A, SETD1A, CDC50B, TOPBP1, AK1, RBPMS2, PLPP2, LIG3, KNDC1,
CLIC6, CSNK2A1, ZNG1A, COL13A1, PHKB, YIPF7, EIF3K, TNRC6A, SLC12A3, SPAG7, UFC1, NSD2, TTLL1, CREB3L1, NOL3, ERI2, TDRD1, RAB3GAP2, RBL2, PLEK2, MEI4, PTAFR, CYB5D1, NRSN2, RBP1,
ZNF329, CHAF1A, TEAD1, IGDCC4, FREY1, DPYSL3, TADA2A, VWA3A, ADISSP, PIEZO1, CLEC4G, SLC2A1, COL4A5, PODXL2, DPH2, MLST8, PLCD1, KLC4, PABIR1, MKRN2OS, HOXB6, IL1R2, AKNA, EPCIP, BSDC1,
GADD45GIP1, ATE1, IL17RC, B3GNT5, ARMCX6, BICC1, NEU2, PAK2, USP21, BTG1, CRIM1, PPP2R2B, GRK4, KCND3, FARS2, IL31RA, ARL5A, VAMP1, ANGPTL4, PAH, TMEM260, CD8B, UBN2, BBS2, BCL2L1,
PTTG1IP, KIAA2013, TLCD3B, LOC728392, JAG2, TMEM102, PDE6A, MRPL32, LPAR6, EIF4A3, SAT1, CAV3, TMEM87B, FAM124B, ZNF799, TAF15, BRD8, TFAP2D, PROP1, LOC100507656, NUTF2, RPAIN, LOC101928991, RPS26, PHLDA1,
ZSWIM9, HAUS1, MAST1, COPG2, PRUNE2, LRRIQ3, SLC6A11, MSX1, ARL6, PIM2, VWCE, ELOVL3, HDAC6, KDM4D, CCNE2, REC8, GNAI2, CRELD2, RPP30, PIGN, HAP1, PPIH, AFM, SCX, DRAP1,
HLX, EPAS1, SLC26A8, RNF170, HAO1, ABAT, SERPINF1, PKD2L1, CFAP54, HTRA2, TMEM145, TOR4A, UBE2V1, ADGRE5, SRI, SLC7A6OS, RIMKLB, SCAMP4, SGSM3, CCDC127, AQP7, UMODL1, FAM216B, GDAP1L1, ARMH1,
LRRC72, IL17RD, WBP4, INCA1, BEX3, PAPPA2, SURF1, NOAZFP, C5AR2, MITD1, ODF2, CDR2, MYCBPAP, EFEMP2, OTOL1, FAM193A, INSL5, LPIN1, RPL17, ANTKMT, AJUBA, TBC1D8B, GDPGP1, LRRC20, ZSCAN22,
NR4A2, GABRP, HSD17B13, TOB2, BLMH, LMTK1, NFKBID, PRR9, GADD45G, SH3BP5, NR2E3, HNRNPD, XCL1, STIP1, SCARB1, SELENOV, SEPTIN10, TCHP, C1QL2, CD74, DDX39A, ARL6IP1, PCCA, HDGF, TTC38,
FOXD1, RAB32, RCL1, CLUH, TRIM31, LOC102723899, ZNF598, SPARCL1, SDC4, MAPK3, TSPAN10

Gene set: Primary somatosensory area, nose, layer 6b
